Organism: Homo sapiens
Source: Probes & Drugs

Targets (7):
- DCTPP1 (dCTP pyrophosphatase 1): inhibitor; biochemical pActivity 5.84
- PIK3CG (phosphatidylinositol-4,5-bisphosphate 3-kinase catalytic subunit gamma): inhibitor; biochemical pActivity 5.96
- PHKG2 (phosphorylase kinase catalytic subunit gamma 2): inhibitor; biochemical pActivity 5.61
- CCNE2 (cyclin E2): biochemical pActivity 7.16
- CDK2 (cyclin dependent kinase 2): biochemical pActivity 5.0
- CCNE1 (cyclin E1): biochemical pActivity 7.16
- CCND1 (cyclin D1): biochemical pActivity 5.0

Compound: RO0117162-000
